Organism: Homo sapiens
Source: DisGeNET, all sources
Class: Neoplastic Process

Score 0.3 or more (30):
TP53 CDH1 ERBB2 MIR145 STK11 ABO CLDN7 MIR17 FOS RAF1 AGER WNT4 ATAD5 SYNPO2 RSPO1 MIR98 KPNB1 STN1 GPX6 MIR376C MDH2 PPP3CA GLRA3 EHMT2 RRAS2
SOCS7 PHF21A MTMR14 USP32 TMT1B

Score 0.1 to 0.3 (136):
BRCA1 BRCA2 CDKN2A KRAS PTEN RAD51C CHEK2 PALB2 SMAD4 PTCH1 PARP1 AKT1 ALDH1A1 AR ATM BARD1 CCND1 BCL2 BRAF CASP3 CCNE1 CD44 CDKN1A CDKN1B COL11A2
CLDN4 CSF1 CTNNB1 CYP19A1 EDN1 EGF EGFR EPHB2 ERBB3 ERCC1 ESR1 ESR2 EZH2 FGF2 FOXM1 FOXO3 FOLR1 FSHR GSTM1 GSTP1 GSTT1 HGF HIF1A IFNG IGF1
IGF2 IL6 CXCL8 IL10 KDR LEP EPCAM MDM2 MET MLH1 MMP2 MMP9 MRC1 MSH2 MT-CO2 MTHFR MUC1 MYC MYD88 NFE2L2 NFKB1 NGF NME1 NOTCH3 SERPINE1
PDCD1 PGR ABCB1 PIK3CA PIK3CB PIK3CD PIK3CG MAPK1 MAP2K7 KLK6 PTGS2 PTK2 RAD51 RAD51D CCL2 CXCL12 SOX2 SPP1 STAT3 ZEB1 TERT TGFB1 TNF TWIST1 VDR
VEGFA VIM XRCC2 XRCC3 PAX8 CXCR4 HMGA2 ARID1A PPM1D PTCH2 PROM1 ABCG2 KLK4 MSLN WFDC2 RASSF1 PALLD TBC1D9 SIRT1 HPGDS CD274 SUFU SLC12A9 COL18A1 BRIP1
MTDH MUC16 BOD1L1 MALAT1 MIR200A MIR200C MIR21 MIR214 HOTAIR MTCO2P12 H3P10

Score below 0.1, mostly text-mined (2675):
ANXA2, CDK2, EPHA2, FASN, MTOR, GABPA, HK2, TEK, WNT5A, ZEB2, YAP1, BRD4, SMUG1, FBXW7, PPP1R2C, DNER, AMH, AMHR2, APC, XIAP, BAX, BMI1, BSG, CYP1A1, TIMM8A,
E2F1, ERCC2, F3, HMGB1, IGF1R, IL1A, IL1B, LGALS3, PTGS1, SPARC, HNF1B, TP73, XRCC1, NCOA3, EMSY, MIR137, MIR148A, MIR182, MIR205, MIR34A, MIR429, CD24, ADM, AKT2, CASP8,
CDK4, CLU, COMT, DNMT1, FLT1, GRN, MSH6, HLA-G, IL2, CXCR2, IL17A, KIT, LGALS1, LPA, MCL1, MMP7, NEU1, NOTCH1, NT5E, PKM, PLG, POU5F1, MAPK3, KLK7, BRD2,
AURKA, TGM2, XPO1, LPAR2, WWOX, RSF1, SPA17, TWNK, ACKR3, VTCN1, ARHGAP24, CCDC54, NACC1, ANIB1, SLCO6A1, CTAG1A, GSTK1, LIN28B, MIR139, MIR146A, MIR200B, MIR203A, MIR29B1, MIR29B2, POU5F1P3,
POU5F1P4, ANGPT2, CAV1, RUNX3, CHEK1, CLDN3, CTAG1B, CCN2, CTSL, CXADR, DPP4, HBEGF, EDNRA, FANCF, FGFR2, FOXO1, FOLR2, GALT, GLI1, HSPB1, HSPB2, IL18, KISS1, L1CAM, LOX,
MMP3, NTRK1, ROR1, PPARG, SCN1A, SLPI, SNAI1, TGFBI, THBS1, ZNF217, TNFSF10, HSPB3, DIRAS3, NEURL1, BAG3, GAB2, TUBB3, KHDRBS1, HPSE, SULF1, FOXP1, TUG1, MEG3, LIN28A, NEAT1,
MIR152, MIR25, MNX1-AS1, UCA1, HEY, COMMD3-BMI1, ACTB, ALB, APEX1, KLK3, STS, AXL, BCL2L1, BDNF, CASR, CD47, CDK7, CDKN2B, CDX2, CEACAM5, CLIC1, CCR7, COL11A1, SLC31A1, CRP,
CYP1B1, TYMP, ELAVL2, EPHX1, GSTM2, HOXA9, HOXA10, HP, HSP90AA1, ICAM1, IFI27, IL1RN, ITGB1, ITGB3, MCAM, SCGB2A1, MMP1, MMP14, NBN, NRAS, ROR2, OPCML, PAEP, PRKN, PCNA,
PHB1, PMS2, HTRA1, PVT1, SOD2, TLR4, TYMS, VEGFC, EZR, WNT7A, BECN1, NR1I2, SLC13A2, KL, NR1I3, SCO2, POSTN, CXCR6, LILRB1, IL24, FILIP1L, KLRK1, KLK5, PDCD4, IL22,
BNC2, RAB25, IL21, GAS5, IL33, SLC13A5, MACC1, LINC01194, MIR125A, MIR143, MIR150, MIR221, MIR27A, MIR335, MIR424, MIR363, MIR506, KLRC4-KLRK1, ADRA1A, ADRA2B, ANXA4, ARR3, BRS3, DDR1, CALCR,
CALR, CASP9, CBS, CD80, CD34, CDK1, CDC42, CDKN2D, CHI3L1, CHKA, KLF6, CSF2, CSF3, CYP2C8, CYP17A1, DAB2, DDB2, NQO1, DNMT3A, DUSP1, EEF1A2, ETS1, MECOM, F2R, FAP,
FGF3, FHIT, FN1, GALNT3, GNA12, GNRH1, GNRHR, GPR42, GRP, HRAS, HSPA5, HTC2, IGFBP3, CCN1, IKBKB, IL1R1, IL2RA, IL4, IL6R, CD82, KLK1, KPNA2, LHCGR, SMAD7, CD46,
MGMT, MKI67, MT-CO1, MXI1, OGG1, PAX2, PLAU, PLK1, PRKAA1, PRKAA2, PRKAB1, PRKAR1A, MAPK8, KLK10, PSMD9, PTBP1, RAD51B, RBP1, ROS1, S100A10, SALL2, CCL18, CXCL11, MAP2K4, SFRP1,
SHBG, SKP2, SLC2A1, SNAI2, SOX11, SPG7, SSTR4, ST8, STAT1, ADAM17, THY1, TOP2A, UBE2I, VCAM1, WT1, YWHAZ, AIMP2, NRP1, SPHK1, SQSTM1, BCL10, MBD2, ADIPOQ, GDF15, KIF14,
ABI1, ABCB6, TRIM13, SEMA4D, CIB1, ZNRD2, DCTN6, PPARGC1A, BTN3A2, KLK8, SIK2, SIRT3, LPAR3, DAPK2, PRPF31, RBMS3, NOB1, KLK14, TMED7, HSPA14, MARCHF1, TCEAL7, GOLPH3, SMYD3, MARCHF7,
SLC52A2, NANOG, PWAR1, TICAM2, HAGLR, MIR100, MIR130B, MIR134, MIR141, MIR155, MIR193A, MIR199A2, MIR206, MIR222, MIR223, MIR99A, MIAT, ZFAS1, MIR340, MIR494, CXADRP1, MIR532, MIR1307, TMED7-TICAM2, SPRY4-IT1,
PCAT1, ERLNC1, LOC102724560, H3P23, NAT2, ABCA4, JAG1, AGTR1, AMBP, ANGPT1, ANXA6, BIRC3, BIRC5, APOE, FAS, AQP5, AREG, RHOC, ARRB1, ATP7B, ATR, BCL3, BST1, BTG1, CAT,
RUNX2, RUNX1, CCK, CCND2, CD68, CDKN3, CGA, ABCC2, CPE, CRK, CRMP1, MAPK14, VCAN, CTSB, CTSD, CYP1A2, DAXX, GADD45A, DPH1, LPAR1, EIF4E, ENG, ERCC4, ESRRA, FABP4,
FGF1, FGF7, FGFR1, VEGFD, FLT4, FUT1, GAB1, GAPDH, GATA6, GPC3, CXCR3, GPER1, NR3C1, PDIA3, GSK3B, GTF2H1, HDAC1, HSF1, HSPD1, IGFBP1, IGFBP2, ILK, ISG20, ITGA5, ITGAV,
STMN1, LIMK1, LNPEP, LTBP1, TACSTD2, MAD2L1, SMAD2, MAPT, MDM4, MPO, MSH3, NEK2, NFATC1, NQO2, TNFRSF11B, PAK1, PAPPA, PBX1, PECAM1, SERPINF1, CDK14, PGF, PI3, PIN1, PMAIP1,
POLE, PPA1, PPP2R1B, PRKCA, PRKCI, PTAFR, PTPRC, RAC1, RB1, RECQL, RELA, REST, TRIM27, RNASE3, RPL10, RRM2, S100A1, S100B, CCL19, CCL20, CCL21, SFRP4, SRSF3, SHMT1, SIX1,
SLC5A5, SNCG, SPINK1, SST, ST14, SULT1E1, TCF12, TCF21, TFAM, TGFA, TGFBR2, TIMP1, TNFRSF1A, TNFRSF1B, NR1H2, UTRN, WEE1, XIST, TUSC3, ADAM12, FOSL1, SPARCL1, PIK3R3, DENR, EIF3A,
MTA1, MSC, PIWIL1, SLIT2, GRAP2, NAPSA, APOBEC3B, HDAC9, SRA1, BCL2L11, CHAF1A, DNM1L, RAD50, ATG7, AGR2, AHSA1, NES, BTG3, STIP1, ADRM1, GALNT6, KDM6B, DICER1, SRRM2, NUP62,
TNFAIP8, RNF19A, POLDIP2, BBC3, DNAJC15, PYCARD, SERTAD1, PSAT1, DCTN4, UBR5, GDE1, CDK12, IL17D, UGT1A1, XAF1, SYTL2, SOHLH2, NLRP2, CHFR, RCC2, MYDGF, DIABLO, EIF5A2, MUC13, PNO1,
GFOD3P, MIB1, GORASP1, TMPRSS3, CDCP1, GGCT, MUL1, GALNT14, MCPH1, MUS81, TET1, SPRY4, ITCH, DOT1L, MAK16, FOXQ1, HELQ, CTHRC1, CTCFL, CBLL2, IL27, H19, MIRLET7B, MIRLET7E, MIR142,
MIR149, MIR15A, MIR199A1, MIR19A, MIR22, MIR23A, MIR23B, MIR30C2, MIR31, MIR93, MIR133B, MIR338, MIR375, MIR381, MIR490, MIR497, MIR503, MIR551B, MIR613, MIR630, MIR1271, HOTTIP, LSINCT5, LOC110806263, LOC111589215,
ACTN4, ADAM10, ADH1B, AFP, AHR, ALK, ANPEP, APOA1, FASLG, AQP1, BMAL1, ASNS, ASS1, ATP7A, B2M, BCL9, BMP2, BMP4, BMP7, C4BPA, CALCA, CAMP, CAPNS1, CASP2, RUNX1T1,
CBR1, CCNB1, CCNG1, ENTPD1, CD40, CD59, ADGRE5, CDC25A, CDKN1C, CGB3, CHGB, CKB, CLCA1, CMA1, CCR1, CPOX, CREB1, CRKL, CSF1R, CSTB, CTBP2, CTNND1, CX3CR1, CYLD, CD55,
DHCR24, DLG2, DOCK1, DPYD, ATN1, E2F2, EFNA1, EIF5A, EN2, EPAS1, EPHA3, NR2F6, ERBB4, ERCC3, ETV4, ETV5, F2RL2, F9, FANCA, FBP1, FCN2, FGFR4, FOXC2, FMR1, FOSB,
FOSL2, NR5A1, B4GALNT1, GDF2, GHRH, GJB1, GCLC, SFN, GRB7, CXCL1, GSN, GUSB, GYPC, SERPIND1, HGFAC, HLA-DRB1, HLA-E, HMGA1, FOXA1, FOXA2, HOXA4, HOXA7, HOXB3, HOXD@, HPR,
HSD17B1, HSD17B2, HSPA1A, HSPA4, HSPA9, HSPG2, IL7, IL15, IDO1, INSR, ITGAM, ITGB2, EIF6, JAK2, JUN, KCNMA1, KIF2A, KRT17, KRT19, LAG3, LCP1, LMX1A, LRP1, LY75, MARCKS,
MCM2, MDK, MAP3K5, MEN1, MMP13, ABCC1, MSI1, MSMB, NCAM1, NCK1, NEDD9, NEFH, NFKBIA, NOTCH4, CCN3, NTS, NTSR1, PCSK6, PRDX1, PAX1, PCDH9, SERPINA5, PCM1, PDK1, PITX2,
PLA2G1B, PLAG1, PLCG1, PLXNA1, POLB, PON1, PPP2R1A, MAP2K1, MAP2K6, PRL, PROS1, LGMN, PRSS3, PRSS8, PTPN6, PTPN11, NECTIN2, RARB, RBL2, RBM3, RBP4, REG1A, RET, RGS10, ROCK1,
RPS6KB1, CCL5, CCL25, CX3CL1, SEMG1, SFRP5, ST3GAL1, SLC1A5, SLC16A1, SLC22A3, SNCA, FSCN1, SOD1, SOX4, SOX9, SP1, SPINT1, SRY, STC1, SYK, SYT1, TAFAZZIN, TRBV20OR9-2, TEAD1, TFAP2A,
TGFBR1, THBD, TIE1, TIMP2, TIMP3, NKX2-1, TKT, TLR2, TPT1, TRAF2, TRPC3, TSG101, TTR, TNFRSF4, UBE2N, SCGB1A1, UGT1A, VTN, XBP1, XPC, TFPI2, CDR3, MIA, H4C9, FZD4,
FZD7, H4C1, H4C4, H4C6, H4C12, H4C11, H4C3, H4C8, H4C2, H4C5, H4C13, H4C14, SNHG3, DOC2A, CUL4A, RGS5, BARX2, LGR5, MKNK1, RUVBL1, STC2, TP63, RNASET2, SOCS1, URI1,
ADAM19, TNFRSF10C, TNFRSF10A, CFLAR, KSR1, ALDH1A2, WASF1, SELENBP1, SOCS3, SPAG9, CLDN10, CLDN1, PDCD5, EBAG9, AURKB, KLF4, CD163, THEMIS2, ATG5, ROCK2, NPEPPS, CLOCK, IKBKE, PUM1, HDAC4,
PCLAF, KEAP1, SPATA2, MELK, TNFSF15, AKT3, HDAC6, TRAP1, TRIM28, SPRY1, STUB1, DLC1, NDRG1, FST, CAP1, FBLN5, CIB2, CCT4, PDLIM5, ARID3B, IGF2BP1, CTCF, USP39, STAG3, PLK2,
CCR9, KLK11, OGFR, UBE2C, CIT, FSTL1, PSIP1, NID2, VASH1, DAAM1, SIK3, SIRT5, SUZ12, RBFOX2, PRDX5, BRMS1, CLIC4, WWTR1, CHD5, KLK13, SERBP1, EHF, PELP1, DKK3, AGO2,
MCAT, MCTS1, ATAD2, SETD2, ADGRE2, KCNIP3, STOML2, FOXP3, DESI2, GAL, HSD17B12, ING4, TLR8, CHST15, HSD17B7, IL23A, HDAC7, LSR, GINS2, TLR9, SOX18, DGCR8, DDX4, DDIT4, DLL4,
TRIM44, NDE1, TRPM7, ESRP1, FKBP14, RIF1, LAPTM4B, KLK15, OTUB1, SLC39A4, KDM3A, TEX11, SUSD2, PARD3, RETN, CHPT1, PNPLA2, SMURF1, SALL4, RAB22A, INTS2, KLHL1, FANCM, SCAF1, LGR6,
TNMD, WNK1, FSD1, ARHGAP10, RABEP2, GGNBP2, DHDDS, ASRGL1, PDGFD, CD276, HM13, NECTIN4, MAP1LC3B, TRIM56, ABHD11, FSD1L, ING5, BRMS1L, KDM2B, AFAP1-AS1, HAVCR2, ATAD1, UBASH3B, DPP9, RSAD2,
CGB5, HTRA3, CGB8, CYTOR, CYGB, ARL11, WDFY2, GSTO2, H4C16, RBM45, ACVR1C, VPS37A, PIWIL4, LYPD4, BTLA, AGR3, IMMP1L, CASC2, KLK9, SNHG15, DLX6-AS1, TRIM59, POTED, LINC01139, ACTBL2,
USP17L2, C12orf75, VGLL3, MIRLET7A3, MIRLET7D, MIR106A, MIR130A, MIR18A, MIR186, MIR187, MIR191, MIR195, MIR204, MIR210, MIR211, MIR212, MIR215, MIR217, MIR27B, MIR299, MIR30A, MIR30C1, MIR320A, MIR34B, MIR34C,
MIR96, MIR328, MIR330, MIR370, MIR373, MIR378A, MIR383, CT45A1, H4C15, MIR433, MIR489, MIR146B, MIR193B, MIR498, MIR502, MIR508, PRB2, SNHG20, MIR411, MIR572, MIR574, MIR595, MIR628, MIR655, MIR661,
CCR2, CDKN2B-AS1, MIR940, MIR708, IQANK1, SYCE1L, MFT2, LOC100288966, MIR1182, MIR1294, MIR1236, MICA, MIR3064, CDR1-AS, SNHG14, SERPINA3, AAVS1, ABCA2, ABL1, ACACA, ACLY, ACR, ACTG1, ACTG2, ACTL6A,
ACTN3, ADAR, ADH1A, ADH4, ADPRH, ADRA1D, ADRB2, AFM, AGT, APLNR, AHSG, ALCAM, ALDH2, ALOX12, ALOX5, ALOX15, ALPP, AMPD3, ANG, ANXA1, ANXA3, ANXA5, ANXA11, APAF1, BIRC2,
APP, ARF4, RHOA, ARNT, SERPINC1, ATP1B2, BACH1, BAD, BAGE, BCAT1, BCHE, BCL6, BCL7A, CEACAM1, BLM, BMPR1B, BNIP3, BNIP3L, BPHL, ZFP36L1, KLF9, KLF5, BTF3P11, BUB1, BUB1B,
SERPING1, C3, C4BPB, VPS51, CA9, CACNB1, CALB1, CALB2, CALM1, CALM2, CALM3, CAMK2D, CAPG, CAPN2, CASP4, CBFB, SERPINA6, KRIT1, CCNG2, CD1A, CD3E, CD247, CD14, CD86, TNFRSF8,
CD33, CD36, CD40LG, CD58, CD151, CDC6, CDC25B, CDH3, CDH5, CDH6, CDH11, CDH13, CDK5, CDK6, CDR1, CDR2, CEBPA, CEBPD, CENPA, CTSC, CHD2, CHUK, CKS2, CLN3, CCR4,
CNN1, CNR1, COL1A1, COL4A2, COL5A1, COL15A1, SLC31A2, COX5B, COX8A, CP, CREBBP, HAPLN1, CRY1, CRYZ, CS, CSE1L, CSF3R, CSK, CSNK1D, CSNK2A1, CSNK2A2, CTAA1, CTBP1, CTNND2, CTSK,
CYBB, CYP2A7, CYP2B6, CYP2D6, CYP3A4, CYP3A5, CYP27B1, DAPK1, DCC, DCK, ACE, DDB1, AKR1C1, DDIT3, DDX10, DHFR, DLX1, DLX4, DLX5, DMD, DMP1, DMRT1, DNAH8, DNM2, DNMT3B,
DOK1, SLC26A3, DSC2, DSC3, RCAN1, TSC22D3, DUSP3, DUSP5, DUSP6, DVL1, E2F3, E2F4, E2F6, ECM1, EEF1A1, EEF1B2P2, CELSR3, MEGF8, EGR1, EIF4EBP1, EIF5, ELANE, ELF3, ELF5, ELK1,
MARK2, EP300, EPHA1, EPHA7, EPS8, EREG, ERCC5, ERN1, ERV3-1, ETFA, ETS2, EYA2, F10, FANCD2, ACSL3, FANCG, EFEMP1, FEN1, FGF9, FGF13, FGFR3, GPC5, FHL2, FKBP4, FOXG1,
FLNA, FLNB, FOLR3, FPR1, FPR2, FRA6E, FRA7G, FRA9E, FUT8, G6PC1, GALNT1, GAS6, GATA2, GATA4, GBP1, GC, GCHFR, KAT2A, GDNF, GJA1, GLB1, GCLM, GLI2, GNAI2, GNAS,
GNGT1, GPI, GPR4, XCR1, UTS2R, GPX1, GPX3, GRB2, GRB10, CXCL2, GSTA2, GSTM4, GSTZ1, GTF2F1, GTF2F2, GZMB, H2AX, H3-3A, H3-3B, HARS1, HCLS1, HDAC2, HDGF, HFE, HLA-C,
HLA-DOA, HLA-DRB3, HMGB3, HMGCS2, HMMR, HMOX1, HNF4A, HOXA@, HOXA1, HOXA5, HOXA11, HOXC6, HOXD1, HOXD3, HOXD8, HOXD10, HPN, ERAS, HRC, HSPA1B, HSPA2, HSPE1, HUS1, TNC, HYAL1,
ID1, ID2, IDH1, IDS, IFNA1, IFNA13, IGF2R, IGFBP5, IGFBP7, IL4R, IL6ST, IL12A, IL13, IL13RA2, IL16, TNFRSF9, ILF3, IMPA1, INCENP, ING1, INHA, INHBA, CXCL10, IRAK1, ITGA6,
IRF1, IRF2, IRF4, IRS1, ITGA2, ITGAE, ITGB4, ITGB8, ITK, JAK1, JARID2, JUNB, JUND, KCNH2, KCNN3, KIFC1, KRT5, KRT7, KRT9, KRT10, KRT13, LAMA3, LAMP1, LAMC2, RPSA,
LCAT, LCK, LCN2, LDHA, LDLR, LEPR, LGALS7, LGALS8, LIF, LIG4, LMNA, LMX1B, LPP, LRPAP1, LTF, LUM, TM4SF1, NBR1, MXD1, SMAD3, MAFD2, MAGEA1, MAGEA3, MAGEA11, MAL,
MAN1A1, MAP4, MCM3, MEF2A, MEF2D, MAP3K3, MEST, MGAT3, KITLG, CD99, MIF, CXCL9, AFDN, MMP8, MMP12, MMP15, MMP19, MNAT1, MPP2, MRE11, MSN, MSX1, MT-CYB, NUDT1, MTHFD1,
MUC2, MUC4, MVD, MYB, MYBL2, MYH6, MYH9, MYO6, PPP1R12A, NDN, SEPTIN2, NEDD8, NELL2, NF1, NF2, NFE2, NFIC, NFIX, NFKBIB, NFYA, NGFR, NID1, GNE, NME2, NME3,
NOS2, NOS3, NOTCH2, SLC11A2, NRF1, NTRK2, NTRK3, DDR2, OPA1, SLC67A1, CLDN11, OVGP1, P4HB, PEBP1, SERPINB2, PAK2, PAK3, PAWR, PAX3, PCDH8, PCNT, PCYT1A, PDE4A, PDGFRA, PDGFRB,
PDK4, PF4, PFN2, PGK1, SLC25A3, SERPINA1, SERPINB5, SERPINB6, PIM1, PIP, PLAGL1, PLAGL2, PLAUR, PLEC, SERPINF2, PLXNB1, PML, POLD1, POLR2A, PON2, POU4F3, PPARD, PPAT, PPIA, PPP1R1A,
PPP2R2A, PPP2R2C, PRKCB, PRKDC, MAPK10, PRNP, PRSS1, PRSS2, PSEN2, PSG5, PSMB4, PSMB8, PSMB9, TAS2R38, PTGDS, PTGER3, PTHLH, PTK7, PTN, PTPN1, PTPN13, PTPRZ1, PVR, PXN, RAB5A,
RAD52, RAP1B, RARA, PLAAT4, KDM5A, RBBP6, REL, RENBP, RFC3, RGS4, RNF2, RNH1, ROBO1, RPE65, RPL17, MRPL23, RPS6KA1, RPS6KA2, RPS7, RRBP1, RYK, S100A4, S100A6, S100A7, S100A11,
SAFB, SATB1, SERPINB3, SCD, CLEC11A, CCL8, CCL15, CCL22, SDC1, SELP, SELPLG, SET, SFTPD, SGK1, ST6GAL1, STIL, SLC2A3, SLC2A4, SLC2A5, SLC6A1, SLC6A8, SLC6A12, SLC9A1, SLC12A3, SLC22A1,
SLC22A2, SLIT3, SMARCA1, SMARCA4, SMARCB1, SMARCD1, SMN1, SMN2, SMO, SMPD1, SNRPN, SOAT1, SOS1, SOX1, SOX3, SOX10, SPAM1, SPOCK1, SRD5A2, SREBF1, SRPK2, STAT4, STAT5A, STAT5B, STX1A,
SURF6, MAP3K7, TAP1, TARS1, CNTN2, TBCE, SERPINA7, TBX15, ELOB, TCF4, TCF7L2, DYNLT3, PPP1R11, PRDX2, TEP1, NR2F2, TFF1, TFPI, TGFB1I1, TGFB2, TGFB3, THBS2, THRA, TJP1, TK1,
TLE3, TM7SF2, TOP2B, TP53BP1, TPD52, TPM4, CRISP2, HSP90B1, TRPC1, TRPC6, TSC1, TSC2, TXN, UBB, UBC, UCHL3, SLC35A2, UGCG, UMOD, UQCRFS1, USF1, USP1, UVRAG, VGF, VHL,
BEST1, WAS, NSD2, WNT11, WNT2B, XDH, XPA, YY1, ZIC2, ZNF143, ZBTB17, SLC30A1, PRDM2, PXDN, USP7, CRSA, DEK, ALDH5A1, TFEB, MTERF1, SEM1, CCDC6, NCOA4, RASSF7, PDHX,
MFAP5, USP5, YEATS4, CDK2AP1, SLC7A5, MLRL, TAM, USP11, USP9X, TRRAP, AXIN2, BAP1, CDC7, H2AC13, H2AC15, H2AC16, H2AC17, H2BC21, H3C1, H3C4, H3C3, H3C6, H3C11, H3C8, H3C12,
H3C10, H3C2, MAD1L1, SPOP, SRPX, ULK1, NCK2, SORBS2, GEMIN2, PARG, ELP1, IFITM1, FCN3, PDLIM4, PRKRA, TMEFF1, JRK, AKR1C3, TNKS, PEA15, MBTPS1, CTNNAL1, TNFSF12, TNFSF9, ADAM23,
CD164, TNFRSF14, TNFRSF6B, SNAP23, DLK1, TNFRSF11A, TNFRSF10B, FGF18, INPP4B, LIN7A, IQGAP1, NRP2, HDAC3, KAT2B, CDK5R1, APLN, PER2, IER3, CDC123, ARHGEF7, FUBP1, SLC5A6, BUD31, PRP4K, CCNA1,
BTRC, H3C7, H2AC11, USP13, F2RL3, MPZL1, UBE2M, DOK2, PIAS2, CLDN6, USP14, USP10, NMI, CCNE2, HGS, DYRK1B, TMSB10, SCAF11, HACD1, DCLK1, NOLC1, PTTG1, GCNT3, ADGRG1, TRIP13,
SNAP29, NHERF2, ITGBL1, PLAA, COX5A, NTN1, GSTO1, ITM2A, FHL5, RASAL2, CHST3, AKAP6, KIF23, RPH3AL, BAG5, BAG4, GMFG, CXCL14, SPAG7, BCAR1, NR1D1, BABAM2, CREB5, AKAP12, PDIA4,
CARTPT, CTR9, MDC1, FAM53B, N4BP1, GREB1, UTP14C, SETD1A, MTSS1, BMS1, SPOCK2, RB1CC1, PLEKHM1, ELMO1, MAGI2, SETDB1, TOX4, NUAK1, MFN2, DLEC1, GFPT2, HS3ST2, FGF19, MED12, RBX1,
THOC1, PDCD6, SH2B3, FRAT1, IL18BP, HUWE1, PTPRU, GPC6, CERT1, KIF20A, LRPPRC, DHRS9, DHRS2, CALCRL, EIF1, FLOT1, NBR2, SPRY2, ABCC4, STAG1, APC2, PAK4, DLEU1, CRISP3, ABCA7,
KLF2, MICU1, SEMA3A, SYCP2, ANAPC10, RACK1, NDC80, PRMT5, TAB1, MAD2L2, CLEC10A, HOXB13, CREB3, VAT1, CARM1, HYOU1, LAMTOR5, PROCR, HTATIP2, OLFM4, AKAP3, MRPL28, SORBS1, SMC2, TRIM16,
IGF2BP3, IGF2BP2, CAMKK2, SPINT2, CD226, NRG3, OGA, PLK4, MASP2, GIPC1, KDM5B, AHCYL1, IQGAP2, SEPTIN9, WASF3, FRS2, NEU3, PPP1R13L, PGRMC1, LYVE1, JTB, SUB1, RALBP1, UGT2A1, PRSS21,
TOMM34, TMED2, MLLT11, CKAP4, FERMT2, CCNI, KCNQ1OT1, COPS5, SLC27A2, ABHD2, WWP2, CNMD, TOPBP1, KATNA1, PRDM5, BTN3A1, ZWINT, TBC1D8, KAT7, CORO1A, PTP4A3, LZTS1, ZNF277, PKP3, NISCH,
ANXA10, FZD10, NXPH2, PTGDR2, KLF8, VSIG4, PHB2, ACOT7, TUSC2, FNDC3A, MLXIP, ZNF365, MMRN1, RAB3GAP1, SIRT2, DKK1, TPX2, KDM2A, FAIM2, PDZRN3, KDM4B, PPRC1, TTLL5, KIF1B, CDK19,
EPB41L3, CIC, SEPTIN6, ATP11B, FAM168A, JMJD6, WWC1, TRIM2, SYNE1, PSD3, LARP1, ADNP, ANGPTL2, ABCB10, ABCB9, ICMT, PES1, TNFRSF13B, ZNF281, PRAME, TSPAN12, PADI4, CASP14, RIGI, FAM215A,
LDOC1, SNHG1, PPP1R15A, PLXNB2, SLC7A11, BRD1, ZNF318, RAB3GAP2, BAMBI, CATSPERZ, PART1, IFFO1, TMEM158, SAMHD1, NECTIN3, SYF2, PNKD, EGFL6, CHMP2B, TENM4, FAM32A, RAI14, LDLRAP1, TES, PHF19,
ABCA12, SENP3, NKX2-8, GBGT1, GNL3, LHX6, AGO1, LATS2, CKAP2, STEAP1, LAMP3, DKK4, DKK2, INVS, IL37, IL36A, TNFRSF21, PCDH17, CNTN6, BMP10, BHLHE22, TOX3, ANGPTL3, RPS6KA6, TMEM97,
HTRA2, TOR2A, TRIB2, TMEM14A, CPS1-IT1, BABAM1, LINC00339, NXT1, MYLIP, BRD7, ANKRD11, RACGAP1, UHRF1, SENP1, ICOS, PSMC3IP, HOOK2, LINC00312, PRICKLE4, EFEMP2, TBX21, ERVW-1, CTAG2, PIK3R4, CHST11,
PCA3, F11R, ASCC1, GMNN, ADIPOR1, RMDN1, ANGPTL4, JPT1, EGFL7, IGF2-AS, PHF20, TLR7, SLC25A37, TNFRSF12A, DACT1, WT1-AS, ZMYND10, UCHL5, GULP1, LIMA1, TRIAP1, VTA1, SIRT6, NLK, RAB23,
UIMC1, PTOV1, FXYD5, FGFRL1, UNC93A, PRR13, ADAMTSL4, EPB41L4A-DT, APBB1IP, EGLN1, PAF1, PCDHB17P, MARCHF5, TET2, TRIT1, VPS13C, CC2D1A, DPP8, ST7L, NSUN2, ALKBH5, RNF43, SSH3, HCFC1R1, TESC,
USP47, TMEM45A, KIF26B, ATG2B, ANO1, WRAP53, ARHGEF10L, PNPO, CEP55, RMDN3, GOLPH3L, RCBTB1, PRR34, QRSL1, CAMK2N1, TRPV6, IL17RB, RBM38, SOX6, ENOSF1, SYBU, HIF1AN, CNDP2, PRR11, ZNF415,
ST6GALNAC1, SPATA7, UBAP2, USE1, ECHDC1, PBK, GNG12, BAIAP2L1, NXF3, PCDHB3, PCDHA1, RNF20, CTNNBL1, BEX4, METTL3, LTB4R2, BCCIP, TMPRSS4, GPR137, BDH2, C1GALT1, PMEPA1, KIF15, CTNNBIP1, KMT5AP1,
NUP107, PLXDC1, PAK5, CEMIP, DANCR, PBXIP1, AICDA, S100A14, BIRC6, TENM2, SLC12A5, HEG1, MTA3, MTUS1, SRGAP1, ZNF398, SEMA6A, IFT80, TRMT9B, CIP2A, HAMP, PTBP2, CXCL16, CREBZF, PBOV1,
TGIF2, APOBEC3G, FKBP10, SRR, HEATR6, CHP2, PCGEM1, MOAP1, VSIR, DPEP2, MMS19, ROBO3, PDLIM2, ARHGEF28, SOX17, HIF3A, DCLRE1C, ATG3, NUCKS1, DEPTOR, UBE2Z, DDA1, ATG9A, CARD14, CHAC1,
BBLN, ABHD8, CDC73, HMBOX1, RHBDF2, HECTD3, VEPH1, TBL1XR1, MICALL2, HAND2-AS1, VASH2, EHMT1, CAMKMT, AGBL2, CSPP1, NEK11, ZNF671, LINC00472, GRHL2, ESRP2, RMI1, NRSN2, TUBA4B, SPSB1, TARS2,
FER1L4, WNT10A, PDCD1LG2, LIMD2, SETD7, CLPTM1L, MAGED4B, SACK1D, UNC93B1, DIAPH3, VMP1, NUAK2, RNF146, SHARPIN, SOX7, SESN2, JAM3, HMCN1, HDAC10, IMMP2L, SLC4A11, NCALD, REG4, HORMAD1, QRICH2,
ATRIP, KAT8, MINDY4, TCHP, HSDL2, CARD11, MAML2, L3MBTL3, SLX4, ACRBP, KISS1R, SPZ1, DPY30, MYPN, CBX2, TXNDC17, TRIM52, PLXDC2, TNS4, NUDCD1, MIR22HG, SNHG12, H2BC12, KRT88P, NKD1,
SLC22A16, STON2, TSPYL5, TSLP, LMLN, ABCC10, ANKRD30A, RCCD1, UBXN11, CABLES1, MYLK3, TMEM88, MTG1, CAPN13, CHMP4C, SPECC1, NAPRT, EPSTI1, PRRT2, CDCA5, SLC46A1, LARP4, CGB1, CGB2, TNFRSF13C,
MIMS2, TGM7, NIBAN1, TWIST2, LINC00161, SPPL3, TARS3, ZG16B, ZC3H18, MSI2, TBC1D16, OSCAR, ZNF300P1, RAET1E, TRIM50, FOXR2, GATA5, UBE2F, EIF5AL1, SPMIP5, CACUL1, PLEKHA7, PRIMA1, CREB3L4, PHF13,
IL23R, COMMD1, PLB1, ZNF385B, RMDN2, CNTN4, SPINK13, FEZF1-AS1, STOML3, CLEC14A, BICDL3P, TET3, RPL22L1, MUC20, ARHGAP27, SLC39A11, LINC00504, PRSS55, MED19, MARCHF8, OPN5, HOXA11-AS, FOXK1, SPDYA, IPMK,
LINC01342, BPIFC, NAALADL2, TAB3, ASPM, FDCSP, LINC00515, SLC25A45, IGSF9B, CXCL17, C20orf204, LINC00319, ALKAL2, FBXW12, SCAI, KRT6C, TAS2R64P, CCDC144NL, STING1, GOLGA6A, SOX2-OT, PWAR4, GEN1, KIF7, HSD11B1L,
LINC01116, IL31, NSUN4, KMT5A, LINC01118, CSAG3, TEX19, LINC02145, WDFY3-AS2, HOXB-AS3, MIRLET7A2, MIRLET7C, MIRLET7G, MIRLET7I, MIR106B, MIR107, MIR10A, MIR10B, MIR122, MIR126, MIR127, MIR132, MIR136, MIR140, MIR144,
MIR15B, MIR183, MIR184, MIR196A1, MIR196A2, MIR19B1, MIR20A, MIR208A, MIR216A, MIR219A1, MIR224, MIR26B, MIR28, MIR301A, MIR302A, MIR30D, MIR17HG, TNFSF12-TNFSF13, PIM3, POTEKP, XRCC6P5, MIR302B, MIR331, MIR337, MIR339,
MIR342, MIR346, MIR372, MIR196B, PALM2AKAP2, LNCR1, MIR361, MIR377, MIR382, MIR423, DUXAP9, DUXAP10, MIR4435-2HG, JPX, MIR448, MIR18B, MIR491, MIR495, MIR520G, MIR520H, MIR509-1, MIR510, UGT2A2, HAS2-AS1, HYCC1,
MIR483, MIR486-1, MIR455, POTEM, FLVCR1-DT, SCFV, ANXA8, LGALS7B, MIR539, MIR545, MIR542, SNORD89, MIR552, MIR590, MIR591, MIR603, MIR614, MIR616, MIR622, MIR629, MIR637, MIR640, MIG7, MIR654, MIR663A,
CASC8, ANXA8L1, LINC00460, MAGED4, POTEF, ZBED5-AS1, NBAT1, TDRG1, SNORD114-10, SNORD114-11, MIR758, MIR802, MIR770, AD10, MIR298, VTRNA2-1, MIR873, MIR374B, MIR216B, MIR934, MIR936, MIR942, MIR543, MIR874, MIR760,
AGAP2-AS1, AD12, LINC00092, TPT1-AS1, LNCOC1, MIR1284, MIR1252, MIR1246, MIR1207, MIR1270, MIR1181, MIR1180, MIR1908, MIR1290, MIR1244-1, MIR718, MIR762, MIR761, BACE1-AS, H3P41, MIR3129, LINC00673, LINC01133, RAD51-AS1, LINC01088,
MAGI2-AS3, LUCAT1, APELA, DSCAM-AS1, OCLN, PCAT6, GIHCG, CCAT1, ADAMTS9-AS2, SNHG16, LINC01210, LINC00968, RPL17-C18orf32, TMX2-CTNND1, TMPOP2, MIR2467, MIR4443, ERVK-20, DNM3OS, NNT-AS1, LINC00702, ERVK-18, FALEC, HOXA10-AS, PANDAR,
CASC9, LOC101927394, NCK1-DT, HMMR-AS1, DARS1-AS1, KCNMA1-AS1, MIR6126, MIR8073, MIR6780B, MIR8084, CSAG2, HAGLROS, SNHG22, DLEU1-AS1, IRAIN, SOCAR, UPK3B, LINC01627, ERVK-32, LNCARSR, LINC02605, H3P9, H3P13, H3P47, H3P40

Disease: Carcinoma, Ovarian Epithelial
UMLS: C4721610
